# M16.58

Organism: Homo sapiens
Source: BloodGen3 blood transcription modules
Method: co-expression across 16 blood transcriptome conditions

Genes (39):
- ACADVL (acyl-CoA dehydrogenase very long chain)
- AGAP4 (ArfGAP with GTPase domain, ankyrin repeat and PH domain 4)
- BAIAP2L2 (BAR/IMD domain containing adaptor protein 2 like 2)
- C1orf159 (chromosome 1 open reading frame 159)
- CCDC137 (coiled-coil domain containing 137)
- DGKA (diacylglycerol kinase alpha)
- LOC644891
- LOC646723
- LOC650433
- LOC652458
- LOC728070
- LOC728127
- LOC728505
- MANEA (mannosidase endo-alpha)
- HS.123474
- HS.130980
- HS.336643
- HS.501656
- MAPKAP1 (MAPK associated protein 1)
- NAA30 (N-alpha-acetyltransferase 30, NatC catalytic subunit)
- NBR1 (NBR1 autophagy cargo receptor)
- OR7E156P (olfactory receptor family 7 subfamily E member 156 pseudogene)
- PAXBP1 (PAX3 and PAX7 binding protein 1)
- PGM3 (phosphoglucomutase 3)
- PHC3 (polyhomeotic homolog 3)
- PMS2P1 (PMS1 homolog 2, mismatch repair system component pseudogene 1)
- RCBTB1 (RCC1 and BTB domain containing protein 1)
- SDK2 (sidekick cell adhesion molecule 2)
- SLC22A5 (solute carrier family 22 member 5)
- SNORA62 (small nucleolar RNA, H/ACA box 62)
- SNORA64 (small nucleolar RNA, H/ACA box 64)
- TMEM168 (transmembrane protein 168)
- TMPO (thymopoietin)
- USP4 (ubiquitin specific peptidase 4)
- ZNF274 (zinc finger protein 274)
- ZNF345 (zinc finger protein 345)
- ZNF589 (zinc finger protein 589)
- ZNF655 (zinc finger protein 655)
- ZNF658B (zinc finger protein 658B (pseudogene))

Module aggregate: A15
